Organism: Homo sapiens
Source: DGIdb

Targets (5):
- GRIK1 (glutamate ionotropic receptor kainate type subunit 1): agonist; GuideToPharmacology
- GRIK2 (glutamate ionotropic receptor kainate type subunit 2): agonist; GuideToPharmacology
- GRIK4 (glutamate ionotropic receptor kainate type subunit 4): agonist; GuideToPharmacology
- GRIK5 (glutamate ionotropic receptor kainate type subunit 5): agonist; GuideToPharmacology
- KDM4A (lysine demethylase 4A): DTC

Compound: DOMOIC ACID
